# Aortic Rupture

Organism: Rattus norvegicus
Source: Rat Genome Database disease ontology annotations
Evidence codes: ISO sequence orthology

The tearing or bursting of the wall along any portion of the AORTA, such as thoracic or abdominal. It may result from the rupture of an aneurysm or it may be due to TRAUMA.

Genes annotated directly (7):
- Atp7a (ATPase copper transporting alpha): ISO from CTD PMID:2346371
- Edn2 (endothelin 2): ISO PMID:11947982
- Fbn1 (fibrillin 1): ISO from CTD PMID:18178469
- Mmp2 (matrix metallopeptidase 2): ISO from CTD PMID:18178469
- Mmp9 (matrix metallopeptidase 9): ISO from CTD PMID:18178469
- Npr1 (natriuretic peptide receptor 1): ISO PMID:9405681
- Vkorc1 (vitamin K epoxide reductase complex, subunit 1): ISO from CTD PMID:16549638

Identifier: DOID:9004080
Synonyms: Aortic Ruptures; Ruptured Aortic Aneurysm; Ruptured Aortic Aneurysms
Parent terms: is a aortic aneurysm; is a Ruptured Aneurysm; is a Rupture
